KNS-81
Homo sapiens, Enrichr library DepMap WG CRISPR Screens Broad CellLines 2019

Set type: genes whose CRISPR knockout reduces the fitness of a cancer cell line
Resource: https://depmap.org/

Genes (384):
ZMIZ1 NSD1 TEKT2 OGDHL DOCK5 CERS4 GABPB1 NDUFAF1 NSUN4 COG6 TMEM127 GTF2H5 RRAGA C8orf33 ATXN7L2 ASB6 MBLAC2 PPFIA4 QRICH1 MSRB1 ARID3A ZNF425 IBA57 DNM1 PDE8B
ASIP TYW2 H2BC15 SCNM1 ASF1B COG5 MRPL44 DDI2 TEAD4 GOLGA6L6 DET1 BIRC6 CSH2 RABGEF1 CD36 RASL10B CENPV UQCC1 ACHE FCGR1BP ADPRH CDK13 RPL13A MYBPHL HSPA1L
UPF3A TBC1D28 EPC2 PMS2 ARPC2 LSM10 WDR54 FAAP20 RAPGEF1 PGAP2 SLMAP HOMER3 FTCD SRI CARM1 PRRC2B MRPL22 ZP3 HAX1 NME2 ZNF688 GPAT2 TRIM9 TBX4 LINC02875
CEBPA TRIM49C JOSD1 MRPL24 ASPM TNS3 EFNA2 SLC20A2 TOX4 ATMIN ZC3H11A JPH4 SPDYE1 NCOA4 CLTB COXFA4 NDUFS8 ILK H3C11 UBE2G2 C11orf68 PRPF39 RSPH10B2 CACNA1G SPAG5
OXA1L BRPF1 CDKN2AIP MEN1 NDUFS3 MATR3 RGPD2 MMAB C1orf74 SOCS3 PTAR1 ZNF668 INO80B CCDC78 FGL2 BAZ1B PON3 RFK FSAF1 FANCM HELB NDUFAF4 KLF3 GEMIN2 TEF
TIGD1 GCSH ARFGAP2 AP3S1 NPIPB5 LCN8 SIRT7 DUSP12 CTDSP2 SVIP MMP17 FGFR1OP2 SOX15 HINT2 ACSL3 CYB5R4 SV2A AKIRIN1 MRPL46 EFNA3 RADIL CLPS RHBDL3 FLOT1 ERCC4
STN1 LIN37 DLG4 DPPA2 USP17L5 ACOT12 ANKS6 IGFLR1 COP1 EHBP1L1 TRMT61A ATP5PF GOLGA6L10 HOXA9 TEFM MAP6D1 WDR38 SLC25A17 SOX2 VKORC1L1 EAF1 GGCX WDR86 MED31 TRIT1
SETD5 PSME3 KIF18B LRP4 MGAT1 ZDHHC16 POU3F2 WDR48 KCNK18 RPL26L1 SLC25A48 OR7G2 COPS9 H2BC3 ASL P2RY2 HLA-G DOCK6 ZNF174 PEX1 TTF1 MAPKAP1 ST13 ASF1A KMT2A
DIDO1 ZNF511 UAP1 RCOR3 MDM2 SLX9 GOLGA2 OR6B3 PARN C1QTNF9B ABHD17A GTF2H2 OTX1 YJEFN3 MRPL23 SLC44A3 ARF1 PLEKHM1 FAM174C PIMREG STAC3 ASH1L TBPL2 ITPKA LIMS1
BRAT1 MNX1 RSRP1 DNAJB6 TIMM17A NDUFB9 CENPP UBE2C COA6 AHCYL1 PACS2 CNOT11 DUSP22 HNRNPUL2 CDYL NFU1 ITGAV BTF3 CCDC137 TM7SF2 STUB1 RAB18 CCND3 DDX19B TTN
LACTB SLC29A4 USP47 HYI GDF1 OPA1 CD1D ATP5PB DOCK7 OR2C3 WASF2 CHLSN MRPL51 ZC3H3 SNAP29 ANKRD11 TOR1AIP2 PRAMEF17 KIF15 KLHDC10 TRABD KHDC4 WWTR1 WHAMM KIF20A
RHOA TRMT1L MRPS28 NSMCE4A CHST8 SLC12A3 RAB10 POLG DDN NDUFA5 RHEB ZSWIM8 ITGB5 SLC6A6 C3orf38 MRI1 ZNF695 TM4SF4 SLC25A19 ZNF792 SHARPIN CEP97 ZNF629 ADAT3 TRUB2
ORAI3 MAD2L1BP UGP2 TEPSIN PEX39 AGAP2 NDUFS1 H2AC17 GPHRA BCCIP PTCD1 CHTF18 RAPGEF6 SHISAL2A IGLON5 TYW1B MSI1 NEDD9 PTTG1 KIF20B THEMIS2 OR4N2 CENPU PMM1 WDR88
ZC3H7B SEC23IP RFFL NPIPA5 NDUFB5 MRM2 VPS54 INS TAF4 GART HNRNPA0 MYO7A NCOA6 POLQ EIF4A2 SCAF8 CAPN11 ACTL7B ATP6V0D1 CENPF ANGPTL6 OST4 FBXO3 C1QTNF1 PHKG1
ANP32E GPATCH3 VPS45 MIDN PEX11B ATIC PUM1 TPM3 DDA1 PGM5 MCAT SUCLG1 HSPA1B MBD3L2 ATP5MG SPTSSA TEAD1 NKX2-5 MOK DERL2 TBL1XR1 TLCD1 TLCD3B DLST RBM15
CLDN6 CTNNA2 H3C3 ABRAXAS1 C17orf58 ASS1 SCRT1 RPP25L GLI1
